Set: grip1
Organism: Homo sapiens
Source: Harmonizome dataset GeneRIF Biological Term Annotations
Set type: biological term
Association: gene-biological term associations from literature-supported statements describing functions of genes
Measurement: association by literature curation
glutamate receptor interacting protein 1. This gene encodes a member of the glutamate receptor interacting protein family. The encoded scaffold protein binds to and mediates the trafficking and membrane organization of a number of transmembrane proteins. Alternatively spliced transcript variants encoding different isoforms have been described. [provided by RefSeq, May 2010] (NCBI Entrez Gene Database, 23426)

Genes (27):
SUMO1 FRAS1 HNF4A BDNF GRIP1 SERPINE1 RXRA TGFB1 GREM1 NCOA2 BRCA2 FREM1 CALCOCO1 ESR2 MED1 CTNNB1 MAPK14 UGT1A1 ESR1 CREB1 NR3C1 ITGA8 IRF1 FREM2 GPHN
NCOA1 NR1I3
